DUX4 (double homeobox 4)
Homo sapiens, ChEA3 tissue library, pancreas

Content: genes co-expressed with the factor in samples of this tissue

Co-expressed genes (300):
DUX4L17, LMAN1L, ZIC4, DUX4L26, CT476828.20, RP11-69H7.2, BCRP2, ADAMTS7P3, RP11-432M8.5, TBC1D29P, OTOG, USP17L9P, EPS15P1, MYO5BP3, FAM90A24, KCNT1, USP17L2, DUX4L19, DLGAP2, CT476828.21, CT476828.5, KNCN, RP11-726G1.1, ACSM5P1, LRRTM4,
DUX4L16, COL20A1, CAPS2, GADL1, FAM90A10, GTF2IP13, AC008132.13, DUX4L34, RP11-24M17.5, SUCLG2P4, AC009299.4, PPP1R26P3, GOLGA8DP, USP17L23, SPATA31E2P, C12orf60, CH507-254M2.6, SHANK1, CLEC18A, TTC34, PATE4, RP11-358N4.3, DNM1P34, PPP1R26P5, USP17L15,
DNAH11, RP11-104C4.2, SLC14A2, RP11-822E23.6, ACTL7B, DNM1P51, SPPL2C, KLF8, ADH4, CLEC18C, CECR7, AIRE, AC105342.1, CDH8, LRTM2, GRAMD4P1, BCRP3, FAM90A2P, ZAN, RP11-775L16.1, ABCD1P2, CICP11, FEM1AP3, GOLGA8F, RP11-546B8.6,
BX004987.1, AZGP1P1, ZNF200, RP5-1063M23.3, RIMBP3, CICP13, SLC6A10P, FAM90A12, ABCG4, ABCB10P1, RP11-12A20.6, BBS5, ROCK1P1, USP6, KRT3, CYB5R5, TPCN2, AC008072.1, TTC24, C4BPB, MED9, CFAP92, FYB2, RP11-10O17.1, ANKRD20A19P,
REXO1L2P, APOL4, WDR89, RILPL2, MTCO1P1, SLCO1A2, PLA2G2F, ERVW-1, ANHX, SHC4, ANKLE1, RP11-402K9.1, AQP7, CHAT, AKR1B15, C1QTNF9, FP325317.1, DUX4L18, CHRNA4, ANTXRL, KRT71, USP17L7, CYB5R4, CCDC125, OTOF,
TBC1D28, TPH2, RP3-359N14.1, AL023806.1, MYORG, HLA-L, KIAA2012, UROC1, NTRK3, NOBOX, FGF13, TBC1D3P5, RP11-395L14.13, KLRD1, KIR3DX1, NEGR1, AMDHD1, RP11-74M13.4, CHP2, TSSC2, SIRPB1, LINC02898, SLC22A20P, MRPS5, SFTPB,
HTRA4, SPATA31E1, KCNB1, DNAAF4, RP5-1000K24.2, GALR1, LILRB5, SLC2A5, KRT17P4, GOLGA8R, OR11A1, DUX4L45, AC005034.2, DUX4L46, ALG11, MYO15A, ADAMTS7P1, MOXD2P, WTIP, CMSS1, KLK3, RP11-554D14.1, STK33, SCN4A, TTC7B,
ACSM2A, RGR, CYP4A11, PRDM7, SNRPCP18, IGFL4, MCF2L2, OR7E94P, DRD5P2, DMRTC2, POU2AF1, RP11-452D2.2, SLC22A25, PCARE, CDH16, CCDC27, MS4A4E, RP13-580B18.2, OR10U1P, OLA1P3, ZNF670-ZNF695, MYH13, KYNU, ZNF646P1, ZNF470,
FOXN1, SLC7A15P, TOGARAM2, DYNAP, SPATA31D4, FRMD1, FAM166AP5, PATE2, INO80C, LPA, ACKR5, OR9G3P, GRIN2B, RP11-169L17.3, TBC1D3P2, GPR31, REXO1L1P, LGALS9C, ADGRF5P1, KCNV1, HNRNPA1P54, ZNF562, FAM182B, CASP10, LPO,
FOXN4, CICP20, CICP8, PRAMEF18, CACNB4, ACOT11, ST8SIA5, DNAJB8, KRT28, DRC11L, C16orf78, KRT42P, CES3, IGHV3-75, PRAMENP, CICP19, FRMPD2, CCDC144NL, CABP1, GOSR1, MRGPRX4, CTCFL, ZC3H11D, CYP2E1, KATNAL2,
KLHL33, KCNN2, OR14C36, FPGT-TNNI3K, SPATA31A7, RP11-347H15.1, CICP24, SLC24A4, SLC29A4P2, LECT2, MYF5, LINC00680, SLC22A8, SPATA31A3, SLC22A12, HERC2P4, MGAT4C, HELB, KHDC1, SMAD2, POM121L3P, PCDHA4, ADAD2, RP11-548K12.5, GOLGA2P11,
RDH16, SRRM4, SLC22A2, OTOL1, AGBL1, LIM2, PPP1R26P2, TEX9, MYO18B, OR5D15P, CHRND, KRT73, ADAM6, OR9G1, CNN2P7, CYP4A22, MTO1, RP11-766F14.2, ARL17A, PRDM13, POLR1HASP, ARHGAP28, RP11-536C10.21, CLUHP5, B4GALNT2
